Organism: Rattus norvegicus
Source: Rat Genome Database disease ontology annotations
Evidence codes: ISO sequence orthology

Genes annotated directly (1):
- Pum1 (pumilio RNA-binding family member 1): ISO from OMIM; ISO from ClinVar PMID:25741868

Disease: NEURODEVELOPMENTAL DISORDER WITH MOTOR ABNORMALITIES, SEIZURES, AND FACIAL DYSMORPHISM
This disease is characterized by global developmental delay, poor overall growth, severely impaired motor development with hypotonia and/or ataxia, and dysmorphic facial features. Affected individuals have impaired intellectual development, which can be severe.
Identifier: DOID:9008128
Synonyms: NEDMSF
Parent terms: is a epilepsy; is a Neurodevelopmental Disorders; is a Motor Disorders
